Leukemia_Heuser05_100genes
Homo sapiens, GeneSigDB

Figure 1. Hierarchical cluster analysis of good and poor response patients and normal CD34+ cells.

Tissue: Leukemia
Study organism: Human
Platform: Custom cDNA Array
Source paper: PMID 16266895, Figure11

Genes (54):
- ABCA5 (ATP binding cassette subfamily A member 5)
- ABCC6 (ATP binding cassette subfamily C member 6)
- ALDH7A1 (aldehyde dehydrogenase 7 family member A1)
- APOC2 (apolipoprotein C2)
- ATP2B1 (ATPase plasma membrane Ca2+ transporting 1)
- BCL2A1 (BCL2 related protein A1)
- BEX1 (brain expressed X-linked 1)
- C3AR1 (complement C3a receptor 1)
- CD109 (CD109 molecule)
- CD34 (CD34 molecule)
- CD69 (CD69 molecule)
- CD8A (CD8 subunit alpha)
- CLIC4 (CLIC family member 4)
- DNER (delta/notch like EGF repeat containing)
- DSC2 (desmocollin 2)
- DYSF (dysferlin)
- EML4 (EMAP like 4)
- ETV5 (ETS variant transcription factor 5)
- FGFR1 (fibroblast growth factor receptor 1)
- FHL1 (four and a half LIM domains 1)
- GJB1 (gap junction protein beta 1)
- GNAI1 (G protein subunit alpha i1)
- GZMB (granzyme B)
- HIPK2 (homeodomain interacting protein kinase 2)
- HOXB2 (homeobox B2)
- ITGA9 (integrin subunit alpha 9)
- JAG1 (jagged canonical Notch ligand 1)
- JUP (junction plakoglobin)
- KLHL13 (kelch like family member 13)
- LEF1 (lymphoid enhancer binding factor 1)
- LITAF (lipopolysaccharide induced TNF factor)
- LOX (lysyl oxidase)
- MBNL1 (muscleblind like splicing regulator 1)
- MN1 (MN1 proto-oncogene, transcriptional regulator)
- NBL1 (NBL1, DAN family BMP antagonist)
- NT5E (5'-nucleotidase ecto)
- PBX3 (PBX homeobox 3)
- PPP1R26 (protein phosphatase 1 regulatory subunit 26)
- PRKCD (protein kinase C delta)
- PROM1 (prominin 1)
- PTK2 (protein tyrosine kinase 2)
- RAB3IP (RAB3A interacting protein)
- RASSF2 (Ras association domain family member 2)
- RBPMS (RNA binding protein, mRNA processing factor)
- SLC39A11 (solute carrier family 39 member 11)
- SMARCD2 (SWI/SNF related BAF chromatin remodeling complex subunit D2)
- SPARC (secreted protein acidic and cysteine rich)
- SULT1A2 (sulfotransferase family 1A member 2)
- TLR8 (toll like receptor 8)
- TNFAIP2 (TNF alpha induced protein 2)
- TNFAIP8 (TNF alpha induced protein 8)
- TRAF3 (TNF receptor associated factor 3)
- UPP1 (uridine phosphorylase 1)
- ZCCHC2 (zinc finger CCHC-type containing 2)
